Organism: Homo sapiens
Source: Harmonizome dataset GO Biological Process Annotations 2015
Set type: biological process

Genes (7):
- LYG1 (lysozyme g1)
- LYG2 (lysozyme g2)
- PGLYRP1 (peptidoglycan recognition protein 1)
- PGLYRP2 (peptidoglycan recognition protein 2)
- PGLYRP3 (peptidoglycan recognition protein 3)
- PGLYRP4 (peptidoglycan recognition protein 4)
- SPACA3 (sperm acrosome associated 3)

Gene set: peptidoglycan metabolic process
The chemical reactions and pathways involving peptidoglycans, any of a class of glycoconjugates found only in bacterial cell walls and consisting of strands of glycosaminoglycan cross-linked by oligopeptides to form a huge and rigid network. (Gene Ontology, GO_0000270)
Link: http://amigo.geneontology.org/amigo/term/GO:0000270
